# regulation of bone resorption

Organism: Macaca mulatta
Source: Gene Ontology annotations
Aspect: biological process
Evidence codes: IBA biological aspect of ancestor; IEA electronic annotation

Any process that modulates the frequency, rate or extent of bone tissue loss (resorption).

Genes annotated directly (3):
- PDK4 (pyruvate dehydrogenase kinase 4): involved in, IEA
- S1PR1 (sphingosine-1-phosphate receptor 1): involved in, IEA
- SIGLEC15 (sialic acid binding Ig like lectin 15): involved in, IBA

Further genes annotated to more specific terms (21):
CALCA CARTPT DCSTAMP DEF8 DLK1 DUSP18 FCGR3 GPR137 GPR137B INPP5D KISS1 KISS1R MC4R PLEKHM1 RUFY4 SYK TMEM119 TMEM64 TNFRSF11A TNFSF11 UBASH3B

Identifier: GO:0045124
Parent terms: is a regulation of bone remodeling
Regulates: regulates bone resorption
Child terms with annotated genes: negative regulation of bone resorption (10); positive regulation of bone resorption (11)
